GO term: GTP binding
Organism: Aspergillus nidulans FGSC A4
Source: Gene Ontology annotations
Aspect: molecular function
Evidence codes: IBA biological aspect of ancestor; IDA direct assay; IEA electronic annotation
Binding to GTP, guanosine triphosphate.
Identifier: GO:0005525
Parent terms: is a guanyl ribonucleotide binding; is a purine ribonucleoside triphosphate binding; is a anion binding

Genes annotated directly (3):
- ANIA_03156 (translation initiation factor eIF2 subunit alpha): contributes to, IEA
- ANIA_03842 (Rab family GTPase rabB): enables, IDA PMID:20534811; IEA
- ANIA_04915 (Rab family GTPase rabA): enables, IDA PMID:20534811; IEA

Genes annotated directly: enables, IEA (66):
- ANIA_02263 (ribosome biogenesis GTPase LSG1)
- ANIA_01309 (uncharacterized protein)
- ANIA_04708 (putative GTPase MTG1)
- ANIA_08023 (dynamin-like GTPase VPS1)
- ANIA_03934 (ADP-ribosylation factor-like protein)
- ANIA_06897 (mitofusin)
- ANIA_01084 (translation elongation factor Tu)
- ANIA_08246 (signal recognition protein srpA)
- srgA (Rab family GTPase SEC4)
- ANIA_02474 (Rab family GTPase rabX)
- ANIA_05536 (GTPase NPA3)
- ANIA_01093 (dynamin-related GTPase MGM1)
- ANIA_00634 (ADP-ribosylation factor family protein)
- adB (adenylosuccinate synthase)
- aspC (septin aspC)
- ANIA_10535 (translation initiation factor 2)
- ANIA_02063 (putative translation elongation factor EF-1 subunit)
- ANIA_03328 (uncharacterized protein)
- ANIA_02438 (GTPase GPN2)
- mef2
- ANIA_10691 (putative dynamin GTPase)
- mef1
- guf1
- avaA
- rasB (Ras small monomeric GTPase RasB)
- mpg1
- ANIA_01666 (putative GTPase NOG2)
- sar1 (Arf family GTPase sarA)
- aspD (septin CDC10)
- ANIA_08270 (uncharacterized protein)
- fadA
- ANIA_01912 (putative dynamin GTPase)
- ANIA_05819 (Signal recognition particle receptor subunit beta)
- ANIA_10170 (YchF/Obg family ATPase)
- ganB
- sey1 (dynamin-like GTPase SEY1)
- ANIA_04470 (translation initiation factor eIF2 subunit gamma)
- ANIA_05327 (dynamin family protein)
- aspA (septin aspA)
- ANIA_08874 (dynamin-related GTPase DNM1)
- rasA (Ras family GTPase rasA)
- ANIA_02080 (translation termination factor GTPase eRF3)
- ANIA_03090 (guanine nucleotide-binding protein subunit alpha ganA)
- aspE (septin)
- ANIA_04038 (translation initiation factor eIF5B)
- ANIA_02107 (uncharacterized protein)
- ANIA_07602 (Rab family GTPase rabC)
- rhbA (putative GTPase rhbA)
- ANIA_05482 (Ran GTPase)
- ANIA_10003 (putative GTP binding protein (GTPBP1))
- ANIA_01322 (putative dynamin family GTPase)
- ANIA_01408 (116 kDa U5 small nuclear ribonucleoprotein component)
- ANIA_04281 (Rab family GTPase ypt1)
- ANIA_05865 (putative GTPase NOG1)
- ANIA_06522 (tRNA modification GTPase)
- ANIA_06334 (GTPase BMS1)
- ANIA_00692 (Ygr210 GTPase family protein)
- ANIA_06330 (elongation factor 2)
- ANIA_04685 (putative RAS small monomeric GTPase (Rsr1))
- aspB (septin aspB)
- ANIA_05518 (translation initiation/elongation factor MRX8)
- ANIA_00449 (putative Ras guanyl-nucleotide exchange factor RasGEF)
- ANIA_06627 (Signal recognition particle receptor subunit alpha)
- ANIA_03434 (putative RAS small monomeric GTPase)
- ANIA_04218 (translation elongation factor EF-1 alpha)
- ANIA_01215 (RNA-binding GTPase)

Genes annotated directly: enables, IBA; IEA (27):
ANIA_00347, ANIA_00889, ANIA_00953, ANIA_02244, ANIA_03171, ANIA_04080, ANIA_05020, ANIA_05082, ANIA_05106, ANIA_05912, ANIA_07206, ANIA_08796, ANIA_09072, ANIA_10627, arfA, benA, cdc42, gem1, mipA, racA, rho2, rho3, rhoA, rhoC, tubA,
tubB, tubC
